Organism: Homo sapiens
Source: Enrichr library Rare Diseases GeneRIF Gene Lists
Set type: genes associated with a disease
Resource: https://www.ncbi.nlm.nih.gov/gene/about-generif

Genes (34):
- FAS (Fas cell surface death receptor)
- TLX2 (T cell leukemia homeobox 2)
- MYLK (myosin light chain kinase)
- MT-TL1 (mitochondrially encoded tRNA leucine 1 (UUA/G))
- GNRHR (gonadotropin releasing hormone receptor)
- RET (ret proto-oncogene)
- RBPMS2 (RNA binding protein, mRNA processing factor 2)
- TNFSF13B (TNF superfamily member 13b)
- POLG2 (DNA polymerase gamma 2, accessory subunit)
- PHOX2A (paired like homeobox 2A)
- CALCA (calcitonin related polypeptide alpha)
- PHOX2B (paired like homeobox 2B)
- FOXF1 (forkhead box F1)
- GNAS (GNAS complex locus)
- CLMP (CXADR like cell adhesion molecule)
- TYMP (thymidine phosphorylase)
- DGUOK (deoxyguanosine kinase)
- MTHFR (methylenetetrahydrofolate reductase)
- LHCGR (luteinizing hormone/choriogonadotropin receptor)
- RUNX1 (RUNX family transcription factor 1)
- ITGA2B (integrin subunit alpha 2b)
- SOX10 (SRY-box transcription factor 10)
- TCAP (titin-cap)
- ARX (aristaless related homeobox)
- FLNA (filamin A)
- APOB (apolipoprotein B)
- TWNK (twinkle mtDNA helicase)
- RAD21 (RAD21 cohesin complex component)
- ITGB3 (integrin subunit beta 3)
- ACTG2 (actin gamma 2, smooth muscle)
- CRH (corticotropin releasing hormone)
- SCN5A (sodium voltage-gated channel alpha subunit 5)
- CREB1 (cAMP responsive element binding protein 1)
- LMOD1 (leiomodin 1)

Set: Intestinal pseudo-obstruction
